Factor: psq (pipsqueak)
Organism: Drosophila melanogaster
Source: ChIP-Atlas target genes
Method: ChIP-seq peaks within 1 kb of the transcription start site, averaged over public experiments; at most 1,000 genes are listed

Genes ranked by mean peak score (1000):
ORY ash2 pyd tay ush galectin gb CG5815 Glut4EF mtd puf raskol CG8173 Fit1 CG14995 nero CG1910 tou Cap-G CG13326 Pde11 Eip78C apt CG31075 ctrip
Sema5c ps LanA Ssdp CG7985 Klp67A CG4452 Sirt1 DnaJ-H FBXO11 Ae2 Hr3 CG46321 CG32547 jing Sap130 cpo wit trx EcR zip Mthfs CG34423 dnt mor
Hel89B REPTOR CG32264 CG31076 osp eIF3l Nrx-IV BNIP3 XNP CG5116 CG42488 CG6163 HmgD Pfrx Atg1 dikar Sin3A mub fra uzip Tango5 scyl twin cav JTBR
CG42676 CG14253 Fmr1 rtv Dlic flfl LamC Sema1a Ip6k MED7 Cap-H2 CG17574 cora Tep4 lig CG17977 Nhe2 Amph ome upSET Nprl3 Sdc Sara Non2 Mrtf
CG10337 CG5644 mRpL43 CG30183 sima Rbfox1 sni Trxr1 Syx1A Vha55 Snx3 CG2246 Den1 chinmo fng ckn Gdi Tlk wcy CG4949 Uba1 aPKC kst CG33298 sgl
Psc kay Hr39 lola bchs dap Pi3K68D ITP Drsl6 Vti1b Vha100-2 CG31626 pnt stai velo Sbds CG13868 Pcif1 psq Xe7 Atg17 Karybeta3 mRpS31 hzg Set8
CG8306 trbl unk chif CG34021 MED25 Hs6st scny GstT4 CG12725 shn MEP-1 rdgB omd ftz-f1 Spn mtgo Ppat-Dpck HDAC4 CG43736 AOX3 MICU3 CG15743 CG14434 IntS4
CG15117 Cyp6v1 Gyg Pde8 CG17746 PAN3 CG12112 InR Eip75B Mpp6 E2f2 Imp cnc ex CG44774 Usp30 CG16721 CG7208 Arp5 Syp tws UK114 larp brat Pka-C1
Eip63F-1 hoip CG13707 eEF1alpha1 CG42245 spin CG44245 CG32772 step Oscillin spri Nt5b Ubi-p63E ERp60 Ntan1 msi dnc CG7987 Jupiter fog CG31122 AGBE angel Nadk2 mamo
Mnt CG10864 ph-d LanB2 tamo CycE sfl Vps8 HnRNP-K CG34310 Vinc hdly CG44094 His4:CG33909 His4:CG33905 His4:CG33903 His4:CG33901 His4:CG33889 His4:CG33887 His4:CG33885 His4:CG33883 His4:CG31611 His3:CG33866 His3:CG33863 His3:CG33860
His3:CG33857 His3:CG33854 His3:CG33851 His3:CG33848 His3:CG33845 His3:CG33842 His3:CG33839 His3:CG33836 His3:CG33833 His3:CG33815 His3:CG33812 His3:CG33809 His3:CG33806 His3:CG33803 His3:CG31613 klar Idgf6 aop bab2 PIG-B CG32263 CG32262 pum Ugt302C1 Nnf1a
l(3)L1231 par-1 Fur1 CG14052 Pdcd4 mei-W68 Ankle2 Iml1 Trf4-1 CG4455 Hyls1 mnd sbb CG14502 Svil Hsp27 His3:CG33830 His3:CG33827 His3:CG33824 His3:CG33821 His3:CG33818 eRF3 CG5953 Vps33B CtsL1
gpp CG17698 Hsp70Ba how toc CG17544 Cbs Dys dbr lin-28 rin Nup153 CG9784 Rox8 CG5986 UGP Svip CG10543 chn Sqor Paics Amun Rpn13 CG5961 Polr3C
CG11629 ttk CG3842 crp CG17982 CG45544 prtp Bx CG32486 SNF4Agamma Tis11 shep JIL-1 Dmtn PRAS40 dx RpL7A ebd2 EDTP sktl Prps Pdha RhoGAP71E CG7656 Eip63E
mus101 Mrgn1 mask eIF4E1 Trf2 east Moe whd mtTFB1 Ccdc56 CG11658 pico Gdap2 LPCAT Gnpnat Oatp30B CG32301 Mob2 LpR2 Shrm Crtc Atpalpha CG1888 CG14710 CG6785
CG6770 Trc8 CG6966 cup CG13771 Sap-r neur Cat Zdhhc8 BCL7-like puc PRL-1 mnb Ugt37D1 Su(Tpl) hppy CstF64 CG31224 Hsp26 ph-p SP RNF220 CG45049 Galphaq CG45086
CG9003 CG34228 CG7720 TBPH mld Gale l(1)G0196 prom mrj sgg CG6424 CG46315 Sfp26Ad Gpdh1 srp beta-Spec IntS2 su(Hw) Polr2I LanB1 cib CG31635 jim CG13445 stwl
CG3919 wech Prp3 Mi-2 D19B CG43293 skd Debcl PIG-K Fuca CG11714 shps mam spir CG5541 RhoGEF3 Nedd4 CG7156 CG34462 14-3-3epsilon CG32425 Pdp1 MFS10 Pdk1 Np
Su(z)2 Fsn Dp plum CG42331 ens Ten-m CG6330 CG32812 LysB trc isoQC CG5969 CG32428 KP78b KP78a CG8034 Fatp3 px kra SecS Orp8 nudC CG9674 sdk
CG2162 CG34376 CG34288 CG7460 CG9743 CG32440 Best1 kek1 Kap3 CG34348 His3.3B shot TER94 CG33144 CG7049 CG16986 CG16985 CG12182 Lam Hel25E Map205 Ypel Rala Mrp4 tth
Tango2 Thor RhoGAP19D CG1812 pita scrib rudhira TP53INP Eglp2 CG13476 app elB CG14621 CG6106 rgn Cam stg Vha68-2 Ugt316A1 Sfxn2 bun CG5004 NFAT ben rdx
CG6933 CG17145 path Calr CG1578 CG12290 spen CHES-1-like dco Dcp-1 CrebB Irk1 PGRP-LA HisRS CG6470 CG34347 CG15019 Tdg Pur-alpha N Rgk1 Pak CG46310 CG4459 CG31021
CG15024 CG11601 sals ATPsyndelta pAbp nej pan CG13454 CG13168 sky Jra tai Hrb27C CG4502 CG6340 Reg-5 CG17816 ArgRS-m Eip74EF wgn CG2003 hid for olf186-M CG13917
Pdss2 AOX1 Sesn CG46429 PpD6 Hsp70Bb Aps SpdS Xpc CG8152 RpS21 CG3104 lilli e(y)3 fry CG13124 Lk6 clu CG15629 CG7059 CAH8 CG42354 DPCoAC CG5180 Oda
CG3164 inaE dbo DCP2 Pomp Pino Mbs Myd88 Lim1 SmD3 Lpin CG13248 CG12576 Map60 CG11961 Lac Akap200 Kr-h1 CG16717 RpL23A Atf-2 Pcl Hsf Treh Inx5
CG18135 mei-P26 CG3168 RhoGAP18B Ctr9 Nt5a aay Gug CG6983 CG33453 unc-5 CG1146 CG6023 Uev1A Membrin CG42353 crol Unr CG14609 SppL Not3 CG2691 Cpr47Ee CG8661 Larp4B
Dora peb LRR Coq9 CG30496 GstO3 Hnf4 Hers Tsp96F Prx2 spi fz2 Pax vri chrb Khc-73 mRpS21 Droj2 CG32767 CG3655 CG9932 CG11044 CG45766 raw LpR1
Baldspot Scsalpha2 sqd Fkbp14 CG46385 Dyrk2 RpL7-like JhI-21 CG34164 tsh Msp300 fz CG10433 orion NTPase Edc3 Arms 14-3-3zeta Tb Npc2a Ltn1 CG9300 GstE12 hts CalpA
E2f1 ssp3 drn Gadd45 hang AnxB11 Trl CG34210 Ude GstD11 Obp56b His4:CG33899 His4:CG33897 His4:CG33895 His4:CG33893 His4:CG33891 Sik3 CG7120 Gyc76C CG42637 imd Dp1 Hsp110 CG2017 Cipc
Arp2 CG1628 blot IM18 Eglp1 CG43209 CG42560 CG42559 CG10332 CG14448 THADA CG1142 fz4 sea ast S AkhR Aatf ena UbcE2H Nost PolI smash Btk su(r)
fray Wdr62 CG7694 CG11109 Arf1 Indy Fur2 Gga sty Hph esn Adk3 CG7326 CG4199 CG5767 CG34005 Edg84A Hsp70Bc Meltrin IP3K1 Hsp70Bbb speck Usp5 BtbVII Obp18a
CG13949 Rgl CG18766 loco CG42238 KrT95D CG31949 GLS CG32407 PXo CG4496 CG12730 CG9331 Dr JYalpha Plp Or71a CG6006 syd Srp9 Socs36E CG17681 Tob CtBP Ntf-2
FoxK Nuak caps Aldh eyg Nadk1a CG9837 mRpL2 CG6231 yuri kis tara fs(1)h bnl norpA mRpL33 Mettl3 sqz Men Diap1 Nna1 bsd Oat CG10887 Tg
noc CG7458 mura RnpS1 kibra CG11050 Sec16 ATP8A Sxl Miga CG1440 zfh1 Bicra CG13631 Efa6 Reph Sarm Dok Atg5 CG1998 jvl CG12768 Drat PH4alphaEFB CG17834
CG31809 CG17375 CG31522 pnr Zw CG2790 CG12851 Gbs-70E CG8838 CG6891 blw CG42260 CG43693 cindr RasGAP1 tna drongo dsx HmgZ msn RapGAP1 lolal atos CG2082 CG3603
CG17959 sba Or88a CG4297 CG12402 alpha-Man-Ia CG3638 CG2909 cv-c Taf4 HisT chb brk CG13784 CG2641 sd Lsd-2 osa Sec23 MTA1-like nub TM4SF Pgk Bacc CG8441
ari-1 Lrch CLIP-190 spz rut kek4 opm dob CG31807 NijB fru CG8003 CG32066 br Mkp3 CG33626 CG30050 CG12643 Act5C FER CG31821 subdued mbl CG42855 rho-6
bbx spoon CG42663 CG6429 CG6421 btz ALiX Hsp70Ab Hsp70Aa Pat1 Mmp2 CG11141 CG11127 CG43072 Targ2 Targ1 CG10512 rols RhoL ZnT77C H Rab35 klhl10 ppk8 Tim17a1
Ih CycG ced-6 SLO2 Sar1 His4:CG33875 His4:CG33873 His4:CG33871 His4:CG33869 galla-1 exu ec Spn27A Ctps ro T48 Dek emp E(spl)m3-HLH CG12581 milt GstD1 CanB grk LysRS
Hecw CG45060 pes Hex-A alphaKap4 CycA Fhos AMPdeam wnd capu orb2 GNBP3 CG43783 cbt NAT1 CG5455 Samuel Dg wdb L glob1 nuf Tm1 CG11825 mop
